microRNA set: negative regulation of synaptic transmission, GABAergic (GO:0032229)
Species: Mus musculus
Database: miEAA, GO Annotations indirect mature

microRNAs (22):
- mmu-let-7d-5p
- mmu-miR-124-3p
- mmu-miR-136-5p
- mmu-miR-1927
- mmu-miR-1933-3p
- mmu-miR-1a-3p
- mmu-miR-206-3p
- mmu-miR-30a-5p
- mmu-miR-30d-5p
- mmu-miR-327
- mmu-miR-340-5p
- mmu-miR-3473c
- mmu-miR-34b-5p
- mmu-miR-362-5p
- mmu-miR-381-3p
- mmu-miR-425-5p
- mmu-miR-452-5p
- mmu-miR-495-3p
- mmu-miR-5101
- mmu-miR-539-5p
- mmu-miR-706
- mmu-miR-758-3p
